# primary autosomal recessive microcephaly 4

Organism: Danio rerio
Source: Alliance of Genome Resources disease annotations
Evidence codes: IEA electronic annotation

A primary autosomal recessive microcephaly that has material basis in homozygous or compound heterozygous mutation in the KNL1 gene on chromosome 15q15.

Associated genes (1):
- knl1 (kinetochore scaffold 1): implicated via orthology, IEA based on KNL1 (Hsa)

Identifier: DOID:0070291
Synonyms: CASC5 & KNL1-RELATED DISORDERS; MCPH4
Parent terms: is a autosomal recessive primary microcephaly
